Methylation
Rattus norvegicus, Reactome, Enrichment Map gene sets

Identifier: 10184099
Note: members projected from human orthologs

Genes (11):
Ahcy, As3mt, Comt, Cyp1a2, Gsto1, Mat1a, Mat2a, Mat2b, Mtr, Nnmt, Tpmt
